Organism: Mus musculus
Source: miEAA, miRTarBase mature

microRNAs (4):
- mmu-miR-466d-5p
- mmu-miR-466i-5p
- mmu-miR-466k
- mmu-miR-466l-5p

microRNA set: Snap23
